Organism: Mus musculus
Source: Alliance of Genome Resources curated wild-type expression
Aspect: anatomical structure

Genes expressed here (136):
- Alcam (activated leukocyte cell adhesion molecule): (TS21, RNA in situ) PMID:12799069
- Apcdd1 (adenomatosis polyposis coli down-regulated 1): (TS23, RNA in situ) PMID:26170146
- Becn1 (beclin 1, autophagy related): (TS22, immunohistochemistry) PMID:23793984; (TS21, immunohistochemistry) PMID:23793984
- Bmp2 (bone morphogenetic protein 2): (TS21, immunohistochemistry) PMID:14688221; (TS21, RNA in situ) PMID:15136142; 1 more
- Bmp4 (bone morphogenetic protein 4): (TS23, immunohistochemistry) PMID:14688221; (TS22, immunohistochemistry) PMID:14688221; 1 more
- Bmp7 (bone morphogenetic protein 7): (TS21, RNA in situ) PMID:8808404
- Bmpr1a (bone morphogenetic protein receptor, type 1A): (TS23, immunohistochemistry) PMID:16432712; (TS21, immunohistochemistry) PMID:16432712; 3 more
- Bmpr1b (bone morphogenetic protein receptor, type 1B): (TS21, RNA in situ) PMID:21034733; (TS22, RNA in situ) PMID:21034733; 1 more
- Bmpr2 (bone morphogenetic protein receptor type 2): (TS21, immunohistochemistry) PMID:16432712; (TS23, immunohistochemistry) PMID:16432712
- Brd9 (bromodomain containing 9): (TS22, immunohistochemistry) PMID:42560112
- Bsg (basigin): (TS21, immunohistochemistry) PMID:27075451
- Casp12 (caspase 12): (TS21, immunohistochemistry) PMID:33178702; (TS23, immunohistochemistry) PMID:33178702
- Cav1 (caveolin 1, caveolae protein): (TS21, immunohistochemistry) PMID:27075451
- Cdh1 (cadherin 1): (TS21, immunohistochemistry) PMID:9615388; (TS22, immunohistochemistry) PMID:9615388
- Cdk4 (cyclin dependent kinase 4): (TS27, immunohistochemistry) PMID:32873389; (TS22, immunohistochemistry) PMID:32873389; 2 more
- Cdkn1a (cyclin dependent kinase inhibitor 1A): (TS21, RNA in situ) PMID:15136142
- Chrd (chordin): (TS21, RNA in situ) PMID:22302143; (TS22, RNA in situ) PMID:22302143
- Cldn1 (claudin 1): (TS21, RNA in situ) PMID:17075866; (TS22, RNA in situ) PMID:17075866
- Cldn10 (claudin 10): (TS21, RNA in situ) PMID:17075866; (TS22, RNA in situ) PMID:17075866
- Cldn6 (claudin 6): (TS21, RNA in situ) PMID:17075866; (TS22, RNA in situ) PMID:17075866
- Cldn7 (claudin 7): (TS22, RNA in situ) PMID:17075866
- Cnbp (cellular nucleic acid binding protein): (TS24, RNA in situ) PMID:22639370; (TS21, RNA in situ) PMID:22639370; 1 more
- Col4a1 (collagen, type IV, alpha 1): (TS22, immunohistochemistry) PMID:42239665; (TS21, immunohistochemistry) PMID:42239665
- Cpne7 (copine VII): (TS23, immunohistochemistry) PMID:30863901
- Crabp2 (cellular retinoic acid binding protein II): (TS26, RNA in situ) PMID:1663469; (TS22, RNA in situ) PMID:1663469; 1 more
- Ctnnb1 (catenin beta 1): (TS21, immunohistochemistry) PMID:9615388; (TS27, immunohistochemistry) PMID:27015268
- Dab1 (disabled 1): (TS21, RNA in situ) PMID:11472853
- Dact2 (dishevelled-binding antagonist of beta-catenin 2): (TS21, immunohistochemistry) PMID:23349981; (TS21, RNA in situ) PMID:20170752; 2 more
- Dlx2 (distal-less homeobox 2): (TS21, RNA in situ) PMID:7893603; (TS21, RNA in situ) PMID:11180832
- Dlx3 (distal-less homeobox 3): (TS21, RNA in situ) PMID:11180832
- Dlx5 (distal-less homeobox 5): (TS24, RNA in situ) PMID:14654219; (TS22, RNA in situ) PMID:14654219; 1 more
- Dsg1a (desmoglein 1 alpha): (TS21, immunohistochemistry) PMID:9615388
- Dsg2 (desmoglein 2): (TS21, immunohistochemistry) PMID:9615388
- Dst (dystonin): (TS21, immunohistochemistry) PMID:9615388
- Eaf2 (ELL associated factor 2): (TS21, RNA in situ) PMID:14517999
- Edar (ectodysplasin-A receptor): (TS21, RNA in situ) PMID:15136142
- Egfr (epidermal growth factor receptor): (TS22, RNA in situ) PMID:10642790; (TS22, immunohistochemistry) PMID:10642790
- Egr1 (early growth response 1): (TS22, RNA in situ) PMID:1489725; (TS24, RNA in situ) PMID:1489725
- Ehmt2 (euchromatic histone lysine N-methyltransferase 2): (TS24, RNA in situ) PMID:22639370; (TS22, RNA in situ) PMID:22639370
- Emx2 (empty spiracles homeobox 2): (TS21, RNA in situ) PMID:22639370; (TS22, RNA in situ) PMID:22639370; 1 more
- Epas1 (endothelial PAS domain protein 1): (TS22, immunohistochemistry) PMID:35912776; (TS21, immunohistochemistry) PMID:35912776
- Etv5 (ets variant 5): (TS21, RNA in situ) PMID:22639370; (TS24, RNA in situ) PMID:22639370; 2 more
- Fam20c (FAM20C, golgi associated secretory pathway kinase): (TS22, RNA in situ) PMID:20644212
- Fgf4 (fibroblast growth factor 4): (TS21, RNA in situ) PMID:15136142; (TS21, immunohistochemistry) PMID:14688221; 1 more
- Fli1 (Fli1 proto-oncogene, ETS transcription factor): (TS21, RNA in situ) PMID:22639370; (TS22, RNA in situ) PMID:22639370
- Foxb1 (forkhead box B1): (TS21, RNA in situ) PMID:22639370; (TS24, RNA in situ) PMID:22639370; 2 more
- Foxc1 (forkhead box C1): (TS24, RNA in situ) PMID:22639370; (TS22, RNA in situ) PMID:22639370
- Fubp1 (far upstream element (FUSE) binding protein 1): (TS22, RNA in situ) PMID:22639370; (TS21, RNA in situ) PMID:22639370; 1 more
- Gapdh (glyceraldehyde-3-phosphate dehydrogenase): (TS23, immunohistochemistry) PMID:18228199
- Gli1 (GLI-Kruppel family member GLI1): (TS21, RNA in situ) PMID:10340755
- Grem1 (gremlin 1, DAN family BMP antagonist): (TS22, RNA in situ) PMID:22302143
- Gtf2i (general transcription factor II I): (TS21, RNA in situ) PMID:17823943; (TS22, RNA in situ) PMID:17823943
- Gtf2ird1 (general transcription factor II I repeat domain-containing 1): (TS21, RNA in situ) PMID:17823943; (TS22, RNA in situ) PMID:17823943
- Gtf2ird2 (GTF2I repeat domain containing 2): (TS22, RNA in situ) PMID:17823943; (TS21, RNA in situ) PMID:17823943
- Hey2 (hairy/enhancer-of-split related with YRPW motif 2): (TS24, RNA in situ) PMID:22639370; (TS22, RNA in situ) PMID:22639370
- Hhip (Hedgehog-interacting protein): (TS23, RNA in situ) PMID:34353359
- Hif1a (hypoxia inducible factor 1, alpha subunit): (TS21, immunohistochemistry) PMID:35912776; (TS22, immunohistochemistry) PMID:35912776
- Hmga2 (high mobility group AT-hook 2): (TS21, RNA in situ) PMID:22639370; (TS22, RNA in situ) PMID:22639370
- Hnrnpab (heterogeneous nuclear ribonucleoprotein A/B): (TS24, RNA in situ) PMID:22639370; (TS22, RNA in situ) PMID:22639370; 1 more
- Hnrnpr (heterogeneous nuclear ribonucleoprotein R): (TS21, RNA in situ) PMID:22639370; (TS24, RNA in situ) PMID:22639370; 2 more
- Hoxb6 (homeobox B6): (TS22, RNA in situ) PMID:22639370; (TS21, RNA in situ) PMID:22639370; 2 more
- Hoxc12 (homeobox C12): (TS22, RNA in situ) PMID:22639370; (TS21, RNA in situ) PMID:22639370; 1 more
- Hs6st1 (heparan sulfate 6-O-sulfotransferase 1): (TS22, RNA in situ) PMID:15499561
- Hsp90ab1 (heat shock protein 90 alpha (cytosolic), class B member 1): (TS21, RNA in situ) PMID:22639370; (TS24, RNA in situ) PMID:22639370; 2 more
- Irx1 (Iroquois homeobox 1): (TS22, RNA in situ) PMID:11714685
- Jup (junction plakoglobin): (TS21, immunohistochemistry) PMID:9615388; (TS23, immunohistochemistry) PMID:9615388; 3 more
- Kctd1 (potassium channel tetramerisation domain containing 1): (TS25, RNA in situ) PMID:33460639
- Kdr (kinase insert domain protein receptor): (TS26, immunohistochemistry) PMID:30793310
- Klf4 (Kruppel-like transcription factor 4 (gut)): (TS22, immunohistochemistry) PMID:42560112
- Lama3 (laminin, alpha 3): (TS26, immunohistochemistry) PMID:10853832; (TS26, RNA in situ) PMID:10853832
- Lamb3 (laminin, beta 3): (TS26, RNA in situ) PMID:10853832
- Lamc2 (laminin, gamma 2): (TS26, RNA in situ) PMID:10853832
- Lin28a (lin-28 homolog A): (TS22, immunohistochemistry) PMID:28683410; (TS28, immunohistochemistry) PMID:28683410
- Lin28b (lin-28 homolog B): (TS24, immunohistochemistry) PMID:28683410
- Lrp4 (low density lipoprotein receptor-related protein 4): (TS22, RNA in situ) PMID:28694256; (TS22, knock-in reporter) PMID:28694256
- Lsm4 (LSM4 homolog, U6 small nuclear RNA and mRNA degradation associated): (TS24, RNA in situ) PMID:22639370; (TS22, RNA in situ) PMID:22639370; 2 more
- Mcm2 (minichromosome maintenance complex component 2): (TS22, RNA in situ) PMID:22639370; (TS24, RNA in situ) PMID:22639370
- Mcm5 (minichromosome maintenance complex component 5): (TS24, RNA in situ) PMID:22639370; (TS26, RNA in situ) PMID:22639370; 1 more
- Mcm7 (minichromosome maintenance complex component 7): (TS24, RNA in situ) PMID:22639370; (TS22, RNA in situ) PMID:22639370
- Mdk (midkine): (TS22, immunohistochemistry) PMID:7698992; (TS24, immunohistochemistry) PMID:7698992; 1 more
- Mid1 (midline 1): (TS22, RNA in situ) PMID:22639370; (TS24, RNA in situ) PMID:22639370
- Msx2 (msh homeobox 2): (TS21, RNA in situ) PMID:9486790; (TS22, RNA in situ) PMID:9486790
- mt-Atp6 (ATP synthase 6, mitochondrial): (TS21, RNA in situ) PMID:21213027; (TS22, RNA in situ) PMID:21213027; 1 more
- Mxi1 (MAX interactor 1, dimerization protein): (TS24, RNA in situ) PMID:22639370; (TS22, RNA in situ) PMID:22639370; 2 more
- Nog (noggin): (TS21, knock-in reporter) PMID:22302143; (TS22, knock-in reporter) PMID:22302143
- Nt5e (5' nucleotidase, ecto): (TS26, immunohistochemistry) PMID:23319349; (TS27, immunohistochemistry) PMID:23319349; 2 more
- Ntn3 (netrin 3): (TS26, RNA in situ) PMID:12889066
- Nucleolin (nucleolin multifunctional protein): (TS22, immunohistochemistry) PMID:17562718; (TS22, RNA in situ) PMID:17562718
- Pa2g4 (proliferation-associated 2G4): (TS24, RNA in situ) PMID:22639370; (TS21, RNA in situ) PMID:22639370; 2 more
- Pcdhga12 (protocadherin gamma subfamily A, 12): (TS21, RNA in situ) PMID:11472853
- Pdgfa (platelet derived growth factor, alpha): (TS24, RT-PCR) PMID:8901196; (TS26, RT-PCR) PMID:8901196; 2 more
- Pgk1 (phosphoglycerate kinase 1): (TS22, RNA in situ) PMID:18228199; (TS23, RNA in situ) PMID:18228199; 2 more
- Pitx1 (paired-like homeodomain transcription factor 1): (TS21, RNA in situ) PMID:10625557
- Pitx2 (paired-like homeodomain transcription factor 2): (TS22, RNA in situ) PMID:10625557; (TS26, RNA in situ) PMID:18082678; 1 more
- Pitx3 (paired-like homeodomain transcription factor 3): (TS21, RNA in situ) PMID:22639370; (TS26, RNA in situ) PMID:22639370; 2 more
- Pkp1 (plakophilin 1): (TS21, immunohistochemistry) PMID:27015268; (TS24, immunohistochemistry) PMID:27015268; 2 more
- Prkar1a (protein kinase, cAMP dependent regulatory, type I, alpha): (TS21, RNA in situ) PMID:24755349; (TS22, RNA in situ) PMID:24755349
- Ptch1 (patched 1): (TS22, RNA in situ) PMID:15721142; (TS23, RNA in situ) PMID:34353359; 3 more
- Ptch2 (patched 2): (TS23, RNA in situ) PMID:34353359
- Reln (reelin): (TS21, RNA in situ) PMID:11472853
- Rps10 (ribosomal protein S10): (TS22, RNA in situ) PMID:22639370; (TS26, RNA in situ) PMID:22639370; 2 more
- Runx1 (runt related transcription factor 1): (TS22, RNA in situ) PMID:15136142; (TS21, RNA in situ) PMID:15136142
- Sack1h (scaffolding CK1 anchoring protein H): (TS22, RNA in situ) PMID:19545854; (TS23, RNA in situ) PMID:19545854
- Satb2 (special AT-rich sequence binding protein 2): (TS24, immunohistochemistry) PMID:32873389
- Sdc1 (syndecan 1): (TS21, RNA in situ) PMID:32220631
- Sdc2 (syndecan 2): (TS21, immunohistochemistry) PMID:32220631
- Sdc3 (syndecan 3): (TS22, immunohistochemistry) PMID:32220631; (TS21, immunohistochemistry) PMID:32220631; 1 more
- Sdc4 (syndecan 4): (TS22, RNA in situ) PMID:32220631; (TS21, RNA in situ) PMID:32220631; 1 more
- Set (SET nuclear proto-oncogene): (TS21, RNA in situ) PMID:11931383; (TS22, RNA in situ) PMID:11931383
- Shh (sonic hedgehog signaling molecule): (TS21, RNA in situ) PMID:15721142; (TS21, RNA in situ) PMID:8808404; 1 more
- Slc26a2 (solute carrier family 26 (sulfate transporter), member 2): (TS26, RNA in situ) PMID:39508796
- Slc2a1 (solute carrier family 2 (facilitated glucose transporter), member 1): (TS21, immunohistochemistry) PMID:22226978
- Slc2a2 (solute carrier family 2 (facilitated glucose transporter), member 2): (TS21, immunohistochemistry) PMID:22226978
- Sost (sclerostin): (TS28, RNA in situ) PMID:38274045
- Sostdc1 (sclerostin domain containing 1): (TS22, knock-in reporter) PMID:27178071; (TS23, knock-in reporter) PMID:27178071
- Sox2 (SRY (sex determining region Y)-box 2): (TS22, immunohistochemistry) PMID:23462476; (TS24, RNA in situ) PMID:23462476; 3 more
- Taf10 (TATA-box binding protein associated factor 10): (TS21, RNA in situ) PMID:22639370; (TS24, RNA in situ) PMID:22639370; 1 more
- Tead1 (TEA domain family member 1): (TS22, immunohistochemistry) PMID:33984529
- Tfap2a (transcription factor AP-2, alpha): (TS25, RNA in situ) PMID:33460639
- Tgfb1 (transforming growth factor, beta 1): (TS26, immunohistochemistry) PMID:19462458
- Tgfb2 (transforming growth factor, beta 2): (TS22, immunohistochemistry) PMID:19109099; (TS21, immunohistochemistry) PMID:19109099; 2 more
- Tgfbr1 (transforming growth factor, beta receptor I): (TS26, immunohistochemistry) PMID:19462458
- Tjp1 (tight junction protein 1): (TS22, immunohistochemistry) PMID:12507281; (TS25, immunohistochemistry) PMID:12507281
- Tjp2 (tight junction protein 2): (TS22, immunohistochemistry) PMID:12507281; (TS25, immunohistochemistry) PMID:12507281; 1 more
- Tmsb10 (thymosin beta 10): (TS22, RNA in situ) PMID:24623079
- Tmsb4x (thymosin, beta 4, X chromosome): (TS22, RNA in situ) PMID:24623079
- Tor1aip2 (torsin A interacting protein 2): (TS22, RNA in situ) PMID:20623326
- Traf1 (TNF receptor-associated factor 1): (TS22, RNA in situ) PMID:12711536
- Traf4 (TNF receptor associated factor 4): (TS22, RNA in situ) PMID:12711536
- Traf6 (TNF receptor-associated factor 6): (TS22, RNA in situ) PMID:12711536
- Vsnl1 (visinin-like 1): (TS23, immunohistochemistry) PMID:22138150
- Wnt10a (WNT family member 10A): (TS23, RNA in situ) PMID:38274045; (TS21, RNA in situ) PMID:38274045; 3 more
- Wnt10b (WNT family member 10B): (TS21, RNA in situ) PMID:9769173; (TS22, immunohistochemistry) PMID:14688221; 1 more
- Ybx3 (Y box protein 3): (TS26, RNA in situ) PMID:22639370; (TS24, RNA in situ) PMID:22639370; 2 more
- Yeats4 (YEATS domain containing 4): (TS25, RNA in situ) PMID:33460639
- Zfp36l1 (zinc finger protein 36, C3H type-like 1): (TS22, RNA in situ) PMID:22639370; (TS21, RNA in situ) PMID:22639370; 1 more

Further genes annotated to more specific terms (58):
Agrn Alpl Amelx Bnc2 Ccn2 Cdh3 Cldn4 Col18a1 Col4a2 Col4a5 Col4a6 Dmp1 Dnaja1 Dspp Eda Egfl6 Fras1 Frem1 Hsp90aa1 Hspa8 Hspg2 Itgb5 Lama2 Lama5 Lamb1
Lamb2 Lamc1 Lamc3 Lef1 Map1lc3a Mki67 Myc Nid1 Nid2 Npnt Ntn1 Ntn4 Papln Pcna Pdgfra Pdgfrb Pdlim7 Perp Prnp Rell2 Rpl21 Slc20a1 Slc34a2 Slit1 Smoc1
Smoc2 Sulf1 Tnfrsf19 Traf2 Traf3 Tuft1 Vwa1 Vwc2

Structure: lower jaw molar epithelium
Identifier: EMAPA:17922
Parent terms: is a lower jaw tooth epithelium; is a molar epithelium; part of lower jaw molar
Child terms with annotated genes: lower jaw molar dental lamina (36); lower jaw molar enamel organ (115)
